# F8

Organism: Homo sapiens
Source: Harmonizome dataset Pathway Commons Protein-Protein Interactions
Set type: interacting protein
Association: protein-protein associations from low-throughput or high-throughput protein-protein interaction data
Measurement: association by data aggregation

coagulation factor VIII, procoagulant component. This gene encodes coagulation factor VIII, which participates in the intrinsic pathway of blood coagulation; factor VIII is a cofactor for factor IXa which, in the presence of Ca+2 and phospholipids, converts factor X to the activated form Xa. This gene produces two alternatively spliced transcripts. Transcript variant 1 encodes a large glycoprotein, isoform a, which circulates in plasma and associates with von Willebrand factor in a noncovalent complex. This protein undergoes multiple cleavage events. Transcript variant 2 encodes a putative small protein, isoform b, which consists primarily of the phospholipid binding domain of factor VIIIc. This binding domain is essential for coagulant activity. Defects in this gene results in hemophilia A, a common recessive X-linked coagulation disorder. [provided by RefSeq, Jul 2008] (NCBI Entrez Gene Database, 2157)

Genes (387):
ACTA2, ACTB, ACTBL2, ADAMTS13, AGO1, AGO2, AGO3, AHCY, AIFM1, ALB, ALDH1B1, ALDH3A2, AMPD1, APOBEC3B, ASGR2, ATG3, ATG4A, ATG4B, ATG7, ATP1A1, ATP5F1A, ATP5F1B, BAG4, BEND5, BUB3,
C18orf32, C1QBP, CACNA1C, CACNA1D, CACNA2D2, CACNB2, CACNB3, CAD, CALR, CANX, CCT2, CCT4, CCT5, CCT6A, CCT7, CCT8, CFL1, CHTOP, CIZ1, CKB, CLINT1, CLTC, CLTCL1, COPB1, COXFA4,
CPSF6, CSNK2A1, CSNK2A2, CSTB, CTPS1, CYP2C8, DAP3, DARS1, DAZAP1, DDX1, DDX17, DDX20, DDX3X, DDX5, DENND3, DGAT2L7P, DHX15, DHX8, DHX9, DLAT, DLD, DNAJA1, DNAJC10, DNAJC7, DOCK7,
DSP, DYNC1H1, EEF1A1, EEF1A2, EEF1G, EEF2, EFTUD2, EIF1B, EIF5A, EIF5A2, ELAVL1, ENO2, EPRS1, ERH, EWSR1, EXOSC2, F10, F2, F9, FASN, FLG2, FLNC, FOXK1, FOXK2, FUS,
FYCO1, GABARAP, GABARAPL2, GAPDH, GART, GFAP, GGA1, GMDS, GMPS, GNAI1, GNAI2, GRB2, GRWD1, GSTP1, H2BC21, HACD3, HADHA, HADHB, HNRNPA0, HNRNPA1, HNRNPA2B1, HNRNPA3, HNRNPAB, HNRNPC, HNRNPCL1,
HNRNPD, HNRNPDL, HNRNPF, HNRNPH1, HNRNPH2, HNRNPH3, HNRNPK, HNRNPL, HNRNPM, HNRNPR, HNRNPU, HNRNPUL1, HNRNPUL2, HSP90AA1, HSP90AB1, HSP90AB2P, HSPA1B, HSPA1L, HSPA4, HSPA4L, HSPA5, HSPA6, HSPA7, HSPA8, HSPA9,
HSPB1, HSPH1, IGF2BP1, ILF2, ILF3, IQCB1, IQGAP2, IQSEC1, IRS4, KEAP1, KHDRBS1, KHSRP, KLHL12, KPNA2, KRT1, KRT10, KRT13, KRT14, KRT2, KRT24, KRT27, KRT5, KRT71, KRT75, KRT9,
KYAT3, LGALS3BP, LMAN1, LRP1, LRRC47, LTV1, MAP1A, MAP1B, MAP1LC3A, MAP1S, MAP4, MAP7D1, MARS1, MAT2A, MATR3, MCCC2, MCFD2, MCM3, MDH2, MIF, MOV10, MRPS11, MRPS14, MRPS22, MSH6,
MTAP, MTHFD1, MTHFD1L, MYCBP2, MYO1B, NAP1L1, NCOA5, NEK1, NFKB1, NIPSNAP1, NIPSNAP2, NME1, NONO, NPM1, NSMAF, NUCLEOLIN, NUP214, OAT, PABPC1, PCMT1, PCNA, PDCD6, PDCD6IP, PDIA6, PDXK,
PEF1, PHGDH, PHYH, PKM, PLOD1, PLOD3, POFUT2, PPA1, PPIA, PPP1CC, PRDX1, PRDX2, PRDX3, PRDX6, PRKAR2A, PRKCI, PRKDC, PROC, PROS1, PRPF38B, PRPF39, PRPF6, PSMB5, PTBP1, PURA,
RASSF1, RASSF5, RBBP6, RBM12B, RBM14, RBM15, RBM15B, RBM22, RBM3, RBMX, RBMXL2, RCBTB1, RCC2, RNPS1, RPL11, RPL13, RPL14, RPL18, RPL18A, RPL21, RPL3, RPL31, RPL38, RPL4, RPL5,
RPL6, RPL8, RPLP0, RPLP1, RPLP2, RPS13, RPS14, RPS16, RPS17, RPS2, RPS20, RPS3, RPS4X, RPS8, RPS9, RRP1, RTCB, RUVBL1, RUVBL2, S100A9, SAFB, SAFB2, SAMHD1, SDHA, SEC23A,
SEC24B, SEC61A1, SERBP1, SERPINA5, SERPINC1, SERPIND1, SERPINE2, SET, SF3A1, SF3B3, SFPQ, SLC24A1, SLC24A2, SLC24A3, SLC24A4, SLC24A5, SLC25A13, SLC25A3, SLC25A5, SLC25A6, SLC8A1, SLC8A2, SLC8A3, SMARCC2, SNRNP200,
SNRPC, SNRPD1, SNRPD3, SNRPE, SNRPG, SPTAN1, SPTBN1, SQSTM1, SRP9, SRPX, SRRM2, SRRT, SRSF1, SRSF10, SRSF2, SRSF3, SRSF4, SRSF7, SRSF9, SSBP1, SSR4, STK3, STK4, STRBP, SYNCRIP,
TAF15, TARDBP, TCP1, TECR, TFG, THOC6, TIA1, TIAL1, TIMM50, TMEM160, TNRC6B, TPR, TRA2A, TRAP1, TRIM21, TRIM28, TRIM41, TUBA1C, TUBA3C, TUBA4A, TUBB, TUBB1, TUBB2A, TUBB4B, TUFM,
TXN, UBA52, UBE2L3, UBQLN1, VIM, VWF, XRN2, YAE1, YLPM1, ZCCHC8, ZNF326, ZNF638

Link: http://www.ncbi.nlm.nih.gov/gene/2157
